Organ Of Corti Degeneration MP:0000043
Mus musculus, Enrichr library MGI Mammalian Phenotype Level 4 2024

Set type: genes associated with a phenotype
Resource: http://www.informatics.jax.org/

Genes (51):
- Adgrv1 (adhesion G protein-coupled receptor V1)
- Ap1g1 (adaptor protein complex AP-1, gamma 1 subunit)
- Ap3d1 (adaptor-related protein complex 3, delta 1 subunit)
- Apoe (apolipoprotein E)
- Atp2b2 (ATPase, Ca++ transporting, plasma membrane 2)
- Atp8b1 (ATPase, class I, type 8B, member 1)
- Cdh23 (cadherin related 23 (otocadherin))
- Clic5 (chloride intracellular channel 5)
- Clrn1 (clarin 1)
- Col11a1 (collagen, type XI, alpha 1)
- Ednrb (endothelin receptor type B)
- Elmod1 (ELMO/CED-12 domain containing 1)
- Espn (espin)
- Gata3 (GATA binding protein 3)
- Gfi1 (growth factor independent 1 transcription repressor)
- Gjb6 (gap junction protein, beta 6)
- Grxcr1 (glutaredoxin, cysteine rich 1)
- Idua (iduronidase, alpha-L)
- Ildr1 (immunoglobulin-like domain containing receptor 1)
- Kcne1 (potassium voltage-gated channel, Isk-related subfamily, member 1)
- Kcnj10 (potassium inwardly-rectifying channel, subfamily J, member 10)
- Kcnq1 (potassium voltage-gated channel, subfamily Q, member 1)
- Kit (Kit proto-oncogene receptor tyrosine kinase)
- Lhfpl5 (lipoma HMGIC fusion partner-like 5)
- Tbx1 (T-box 1)
- Map3k1 (mitogen-activated protein kinase kinase kinase 1)
- Hgf (hepatocyte growth factor)
- Myo15a (myosin XVA)
- Myo6 (myosin VI)
- Naglu (alpha-N-acetylglucosaminidase (Sanfilippo disease IIIB))
- Ngfr (nerve growth factor receptor (TNFR superfamily, member 16))
- Pcdh15 (protocadherin 15)
- Phex (phosphate regulating endopeptidase homolog, X-linked)
- Pou4f3 (POU domain, class 4, transcription factor 3)
- Ptprq (protein tyrosine phosphatase receptor type Q)
- Rdx (radixin)
- S1pr2 (sphingosine-1-phosphate receptor 2)
- Slc12a6 (solute carrier family 12, member 6)
- Slc12a7 (solute carrier family 12, member 7)
- Slc26a4 (solute carrier family 26, member 4)
- Slc26a5 (solute carrier family 26, member 5)
- Slc4a7 (solute carrier family 4, sodium bicarbonate cotransporter, member 7)
- Sod1 (superoxide dismutase 1, soluble)
- Synj2 (synaptojanin 2)
- Thrb (thyroid hormone receptor beta)
- Tmc1 (transmembrane channel-like gene family 1)
- Tmprss3 (transmembrane protease, serine 3)
- Tmtc4 (transmembrane and tetratricopeptide repeat containing 4)
- Tub (TUB bipartite transcription factor)
- Ush1c (USH1 protein network component harmonin)
- Usp53 (ubiquitin specific peptidase 53)
